Gene list: PMC4387713-supp Gad.255984.114 Table S1.xlsx-S1B-Up H3K4me3 Act Vs SB 2h-Unnamed 12
Species: Homo sapiens
Database: Enrichr library Rummagene signatures
Study: PMC4387713
Set type: gene sets mined from supplementary tables of open-access papers
Resource: https://rummagene.com/

Labelled up (12):
SLC30A1, B4GALNT4, H2AC8, MT2A, DDX50, NR2F2, RCC2, H2AC4, CDK14, MT1X, CDX2, SMAD7
